# Hrd1p ubiquitin ligase complex

Organism: Mus musculus
Source: Gene Ontology annotations
Aspect: cellular component
Evidence codes: IBA biological aspect of ancestor; IEA electronic annotation; ISO sequence orthology

A multiprotein complex that recognizes and ubiquitinates proteins with misfolded luminal and membrane domains during ER-associated protein degradation (ERAD). In S. cerevisiae, this complex contains the ubiquitin ligase Hrd1p. In mammals, this complex contains the ubiquitin ligase HRD1 (Synoviolin) or AMFR (gp78).

Genes annotated directly (7):
- Ube2j1 (ubiquitin-conjugating enzyme E2J 1): part of, IBA; IEA; ISO
- Os9 (amplified in osteosarcoma): part of, ISO
- Erlec1 (endoplasmic reticulum lectin 1): part of, IEA; ISO
- Sel1l (sel-1 suppressor of lin-12-like (C. elegans)): part of, IEA; ISO
- Fam8a1 (family with sequence similarity 8, member A1): part of, ISO
- Herpud1 (homocysteine-inducible, endoplasmic reticulum stress-inducible, ubiquitin-like domain member 1): part of, IEA; ISO
- Syvn1 (synovial apoptosis inhibitor 1, synoviolin): part of, ISO

Identifier: GO:0000836
Parent terms: is a ER ubiquitin ligase complex
Child terms with annotated genes: Hrd1p ubiquitin ligase ERAD-L complex (2)
